Organism: Rattus norvegicus
Source: Gene Ontology annotations
Aspect: molecular function
Evidence codes: EXP inferred from experiment; IBA biological aspect of ancestor; IDA direct assay; IEA electronic annotation; ISO sequence orthology

Genes annotated directly (1):
- Lta4h: enables, EXP PMID:1544505; IDA PMID:3995081; IEA; IBA; 1 more

GO term: leukotriene-A4 hydrolase activity
Catalysis of the reaction: H2O + leukotriene A(4) = leukotriene B(4).
Identifier: GO:0004463
Parent terms: is a ether hydrolase activity
